Organism: Homo sapiens
Source: DisGeNET, all sources
Class: Congenital Abnormality

Score 0.1 to 0.3 (9):
GATA3 HOXA13 AXIN1 INTU DYNC2I1 WDR35 IFT80 DYNC2H1 DYNC2I2

Disease: Congenital duplication of uterus
UMLS: C0266393
